Organism: Homo sapiens
Source: Harmonizome dataset Pathway Commons Protein-Protein Interactions
Set type: interacting protein
Association: protein-protein associations from low-throughput or high-throughput protein-protein interaction data
Measurement: association by data aggregation

Genes (839):
PLS1, SRPK1, TMOD2, HNRNPUL1, RPS16, AP1B1, TTC39B, AGRN, RPS24, SLC25A11, ATP5F1B, HSDL2, COPA, PITPNB, SNRPD2, FLNA, PFN1, IWS1, HNRNPA3, CCNT1, AIP, RPN1, GOLGB1, RARS1, MATR3,
PSMD12, SCCPDH, RRAS, CYTH3, REPS1, ILF2, CHD8, STXBP5, DLAT, RHEB, RPS13, STK10, CYFIP1, QARS, LRRC57, PRDX5, ALDH3A2, PPP1CA, ETHE1, PRDX3, USP7, SF3B3, GET4, AP3S1, AURKB,
RPS6KA3, RPL23, YWHAB, RAB1A, ERP29, MYDGF, SYNCRIP, COL17A1, LAMB1, NIPSNAP1, SRP68, LMNA, ATP5PO, PGAM1, DCAF7, ACOX1, ACSL3, PIGS, PABPC4, EEF1G, SNW1, MARK3, CCT4, STIP1, RPS8,
SPR, AIMP2, WWP2, SMURF2, ATXN2L, APMAP, TFRC, MAPK3, CTNNA1, RUVBL2, ITGA6, LAMC1, GET3, SUB1, TMOD3, SLC2A1, FSCN1, KRT77, DDX21, CAMK2D, SF3B4, TNIK, RPL24, SNRNP200, NQO2,
GNPAT, GSK3A, SLC3A2, EIF3M, RPL5, TMEM33, RPL14, DES, DARS1, RPS27, DNM2, CYCS, PRPF8, PHACTR4, DSC1, KRT2, SYNGR2, SERPINH1, PUF60, AZI2, AP2M1, P4HB, NUDT4, SAMHD1, SSRP1,
SPTAN1, ARHGAP8, BCAP31, RBMX, RBM25, FEN1, KRT15, PLEC, DYNC1LI1, CALM1, NSF, COPZ1, RPS20, ACBD5, RALB, MDH2, SF3B2, AP2A2, NIP7, MYO1D, RPS6KA6, RANBP2, SRP54, IRS1, PDZD8,
RPS3A, YWHAG, FUBP1, EEF1D, STX3, ARF6, PTPN9, CD46, DTYMK, PSMA7, RPSA, VPS4B, ELAVL1, EIF3F, SKI, COL8A1, SEPTIN11, HSP90B1, PRKAG1, UQCRC1, PIP, KRT18, SRP9, PKM, LRCH1,
SUSD1, CPSF7, GAK, MYO18A, HEBP1, HNRNPM, IQGAP1, CSNK1D, SMC2, RPL27, COBLL1, SACK1G, LDHB, PTTG1IP, RPL19, CAMK2G, SHMT2, RPS15A, KRT5, H1-10, DLD, RPL18, KRAS, BUB3, ACADVL,
SCP2, ACTL6A, AHNAK, RAB11FIP5, LARP1, NAP1L1, AURKA, LDHA, GTF2I, CCT3, SLC2A14, SMAD4, EIF5A, GOLGA2, PLXNB2, MAGED2, RSU1, AP2B1, SKIL, TPD52, LRRFIP1, RALA, RPS28, BASP1, CCT5,
VPS51, KRT19, DHX9, HNRNPD, MYH14, PTK2, MVP, EZR, CFL1, SGPL1, ARRDC3, MARK4, ENO1, TPM1, RPL15, SIK2, CD81, CAT, S100A11, SIK3, DYNLL1, RAB11A, NPM1, TMEM109, VDAC2,
PRKDC, CSE1L, KRT14, UBE2N, PRKAB1, B3GAT3, C1orf116, TMX1, MSN, SARNP, SLC2A3, PRPF4, RPL30, IARS1, TNPO1, NONO, EIF3B, H4C6, MRE11, KRT9, FDFT1, PTPRD, NIPSNAP2, CDCP1, RHOC,
NUMA1, CAPZB, CAP1, SLC25A1, DST, RPL13A, EHD1, SLC25A24, PFKP, SEPTIN2, SREBF2, MAPRE1, LAMP1, ERBIN, SNX5, SERBP1, CASP7, SLC7A5, POTEE, RPS4X, XPO1, CCT6A, RPRD1B, ESYT1, MAP4,
RPS26, FCHO2, MYL6B, PLLP, EEF2, FYN, ACTN1, HADHA, S100A2, RPL3, EPB41L5, PSMC3, HBA2, RAB15, ANXA3, SLC25A12, ADD1, RPS9, ITGA3, HDAC6, TUBA1C, HSPA1B, U2AF2, RRBP1, HDAC1,
EPCAM, TCP1, TLN1, KRT6B, PRKCA, HADHB, SF3A1, IGF2BP2, DYNC1LI2, STK4, TPD52L2, RPS6, ATP2A2, OAT, PSMA2, PTPRF, RAB5C, PSMC5, STARD10, ANO5, TPR, PCID2, RPL23A, EPRS1, PRKCD,
SMAD2, VSNL1, ACSL5, ATP1B3, ADD3, ECPAS, RPS15, SACK1H, KRT73, MARCKS, RPL11, GLS, THOC2, CADM1, G3BP1, STK33, ACP1, ACTG1, PRPF6, RPS6KA4, PDPK1, DCD, RPS2, DYNC1I2, BZW2,
PABPC1, BAIAP2, DSTN, LGALS3, SQSTM1, RAN, TNK1, TXNDC5, CNOT9, AHCY, HSPD1, PSPC1, ABO, CSTA, NAT10, CD63, CALR, ATP5F1A, AIMP1, RPL4, SERPINB4, PRKAA1, ERBB2, SDCBP, DYRK1A,
RPL8, HSPA8, SAR1A, DOCK9, SERPINB12, FABP3, LRRC59, CTNNA2, ERO1A, PTPN1, IQGAP2, YTHDF2, SFN, H2AC1, HRNR, GRPEL1, PIK3R1, DHX15, PPIB, CDC42BPB, SMARCA4, ATF2, RPL31, ACTN4, MIF,
TSPAN8, LGALS4, VTA1, PRKACA, RAB8A, KLB, RAC1, RPS19, LGALS3BP, VAV2, RPS6KA1, FLNC, LBR, DDOST, EGF, YWHAZ, SLC25A5, PGK1, CUL3, ALDOA, HSPA5, GRB2, NME2P1, ATP1A1, AGPS,
CDK1, KRT8, IPO7, PJA1, SEPTIN9, SPRR1A, PTGFRN, NSUN2, ITGA2, CYTH1, BSG, PDCD10, ARF3, RACK1, CNN2, WASHC2C, PRRC1, ZC3H15, ALYREF, EIF3C, SNAPIN, TUBB3, ITGB5, WASHC3, ARCN1,
CCT2, HLA-H, HNRNPU, LEMD3, TBC1D4, CD151, ERAP1, PCNA, CALCOCO2, NACA, DIAPH1, HNRNPR, COPB1, GSTT1, UBC, RAB6A, HNRNPL, PIM1, PIK3CA, CKAP4, SLC25A6, RPL18A, PDIA4, RBBP7, ALOX12,
RAC2, IMMT, DDX5, TMED10, ANXA6, CHMP2A, PPIA, COLGALT1, ALDH1B1, XRN2, ILF3, CDK11A, ARHGAP1, MAPK14, HLA-A, AKT1, JUP, SEC22B, SF3B1, UCK2, RPL10, CSK, RPS5, KLF5, TPM4,
RHOB, ITGB1, SLC1A5, GNL3, CYTH2, PRDX1, MAP3K11, TNK2, SNRNP40, RPL17, EIF3E, DHX8, SHC1, FLNB, G6PD, RIN1, RPN2, CHMP4B, HSP90AB1, PTGES2, CDC42, RAB7A, SLC25A3, SNX2, YY1,
RAB2A, ARHGEF7, HNRNPA2B1, TUBB4B, KRT13, VIM, EGFR, SURF4, AHSG, ACOT8, CST4, DYNC1H1, NELL1, CAND1, LPCAT2, PSMC4, RPLP0, LARS1, CLDN3, NAA15, MYO1E, GPRC5A, HSPA9, ARMC8, SMC4,
CDK3, MYBBP1A, RANBP1, CANX, MUC13, FASN, NSDHL, ACTB, TBK1, KRT80, UTRN, IDS, IKBKE, GNB2, BMP2K, KIF5B, CTNNB1, NUCLEOLIN, TPI1, DUSP23, SNRPA1, ARL1, CAMKK2, MAPK8, MET,
RPS26P11, HSP90AA1, RHOG, TUBB, MARCKSL1, RPS11, ATXN1, CDC5L, MYL12A, SRP14, GSTP1, MTCH1, FAR2, PFKL, AAK1, PSMC6, ARF5, APOB, SERAC1, RUVBL1, SRP72, HSD17B4, TOMM70, DNAJC10, EPPK1,
EHD4, PRKAB2, PDIA3, XRCC6, FNTA, ARG1, CLTA, RPL13, PTBP1, HNRNPC, DLST, YBX1, AP2A1, CDH1, RAB21, H1-1, NTPCR, MYO1A, RTN4, HRAS, RPL12, CSNK2A1, BPNT1, DDX39B, VPS13A,
TPM3, GANAB, DSP, PRMT1, PPIF, PSMA6, EIF3I, DGKA, PLEK2, MTREX, RPL7A, PRPF19, PLCB3, AP2S1, TANK, MELK, VAPA, ULK3, LAMB2, PCBP1, SLC25A13, CALU, ARF1, EIF6, ANXA2,
RAB12, CD9, FER, CS, KRT16, CD44, RABL6, HNRNPK, KARS1, SNRPD3, SYK, UBQLN2, FLG2, EPB41L1, SNRPB2, MOGS, RANGAP1, XPO7, SFPQ, RPS18, MFN2, SMAD3, TTN, CPT1A, ZNF326,
SQOR, PHLDB1, SNRPE, RAB14, GPA33, KRT10, ANXA5, YES1, AGR2, KRT1, PDHB, IFIT5, PSMD3, RPS7, YTHDF1, RPS23, EFTUD2, DSG1, STK3, RPS3, TUBA4A, PHGDH, HNRNPA1, ZFYVE9, HSPB1,
KRT7, CTNND1, SPTBN1, ATP2A3, MX1, KRT6A, RPL10A, MYH9, GCN1, EXOSC10, PTPN6, FANCI, PSMD1, HSPH1, TAGLN2, S100A10, PHLDA1, UQCRC2, PSMC1, TACSTD2, KRT17, VDAC3, CCT7, DBR1, PKN2,
HNRNPDL, WRNIP1, WASHC4, SLK, CAD, MAPK1, RAD50, HNRNPH1, FH, MARK1, EEA1, ITGAV, PHB1, MYL6, TP53BP1, KTN1, RPS12, ATP2B4, HTATSF1, MARK2, DRG1, HNRNPUL2, RAB2B, GSK3B, NHERF2,
AP3D1, OPA1, BZW1, ALB, EPB41L2, PSMD2, DNAJA2, SEPTIN7, RAB5B, LLGL2, NOP2, TRIM28, HSPE1, PRKAA2, CLIC1, CLTC, ANXA1, ADAP1, SLC7A1, TIMM9, PHB2, RPL7, VDAC1, SFXN1, HSPA2,
CLCA1, RDX, CYC1, PRKAG2, RPS25, UBA52, HNRNPAB, TUBA1B, HNRNPF, CTTN, COPB2, PSMC2, LRPPRC, RPS10, GLUD2, PKN1, ANXA11, CAPZA1, ARF4, RPS14, HK1, DDR1, TRAPPC3, EIF3L, PDS5A,
ARHGEF10L, LAMA5, YWHAQ, TOMM34, KPNB1, CLCA2, EML4, HLA-B, GEMIN5, MCAM, EIF3A, CPNE1, GAPDH, UPF1

Gene set: ITGB4
integrin, beta 4. Integrins are heterodimers comprised of alpha and beta subunits, that are noncovalently associated transmembrane glycoprotein receptors. Different combinations of alpha and beta polypeptides form complexes that vary in their ligand-binding specificities. Integrins mediate cell-matrix or cell-cell adhesion, and transduced signals that regulate gene expression and cell growth. This gene encodes the integrin beta 4 subunit, a receptor for the laminins. This subunit tends to associate with alpha 6 subunit and is likely to play a pivotal role in the biology of invasive carcinoma. Mutations in this gene are associated with epidermolysis bullosa with pyloric atresia. Multiple alternatively spliced transcript variants encoding distinct isoforms have been found for this gene. [provided by RefSeq, Jul 2008] (NCBI Entrez Gene Database, 3691)
Link: http://www.ncbi.nlm.nih.gov/gene/3691
